Organism: Escherichia coli K-12
Source: Gene Ontology annotations
Aspect: molecular function
Evidence codes: IMP mutant phenotype

Genes annotated directly (1):
- guaD (guanine deaminase): enables, IMP PMID:20023034

GO term: ammeline aminohydrolase activity
Catalysis of the reaction: ammeline + H2O = ammelide + NH4+. Also converts melamine to ammeline.
Identifier: GO:0018756
Parent terms: is a hydrolase activity, acting on carbon-nitrogen (but not peptide) bonds, in linear amidines
